Organism: Aspergillus nidulans FGSC A4
Source: Gene Ontology annotations
Aspect: cellular component
Evidence codes: IEA electronic annotation

Genes annotated directly (1):
- ANIA_01162: part of, IEA

GO term: eukaryotic translation elongation factor 1 complex
A multisubunit nucleotide exchange complex that binds GTP and aminoacyl-tRNAs, and catalyzes their codon-dependent placement at the A-site of the ribosome. In humans, the complex is composed of four subunits, alpha, beta, delta and gamma.
Identifier: GO:0005853
Parent terms: is a protein-containing complex; part of cytoplasm
